Transcription factor: POU3F3 (POU class 3 homeobox 3)
Species: Homo sapiens
Database: ChEA3 tissue library, osteoblast
Content: genes co-expressed with the factor in samples of this tissue

Co-expressed genes (300):
IFNGR2 DYNC1I1 THAP12P8 DNAJB4 FCGR1A ADAMTS12 PADI1 EPGN RAB6B DLG1 GPC4 PCDH10 PTPRB PRR15 HAS3 SLITRK1 PTPRR TMEM178B TMSB4XP3 TMEM217 OVCH2 RGS7 RP11-336N8.4 C1orf52 GIPC2
MYOZ2 CALY FTLP14 RP1-142O9.2 SLC6A1 HPS5 ZNF175 CERKL RNF121 THEMIS PLCB4 NR3C2 TMEM165 MYH2 SARAF C5orf46 MAP1LC3B SLC46A3 RP11-402G3.3 RPSAP43 SC5D NT5C1B RCN2 ITGA4 PGRMC2
CYB5R1 EXTL1 RP5-828K20.1 C19orf18 RP11-372K20.1 NAP1L5 C2orf66 OSTM1 PRNP TMEM178A SLC6A13 CTD-2331H12.5 MEI4 KCTD4 SLC22A13 ATP10D TGFB2 DNAH5 ATP8B1 MC4R CMAHP GNA14 PLAU ACHE RP11-115L11.1
SAMD14 MPZL3 YPEL5 ZNF610 PABPC1L2A HSF2BP AKIRIN1 GDPD1 BST1 DNAJB6 HGD RTN4 TMEM151A LRIF1 B3GNT2 DMD PIGV H1-12P RP11-763B22.3 RP11-395L14.13 LIPH LIMK2 RP11-64K10.1 SELENOW IGFBP7
NDFIP2 CTAGE1 MXRA7 DNAH8 LMO7DN RP5-1187M17.10 ZSCAN1 SMCO3 SELENOT EDN1 ANKRD1 MAP4K3 LRATD2 CNEP1R1 KLHL4 PAPPA CDKN2B CMTM2 EMCN MAPRE3 BCL10 ITGA3 PCDHB17P ADCY5 BP-21264C1.1
UACA CLDN1 SLC9A7 CDC27P2 GOLGA2P9 FAM174A SLC4A3 KRTAP2-3 RP11-341G5.2 NOMO3 DDR1 MMRN1 CTD-2528L19.3 ADAM23 FBXO9 CYB561A3 SLFN12 C5orf15 ATP2C1 NDST1 BLCAP CD36 ZG16B RPL21P126 HOATZ
OR5BA1P RP11-686D22.7 NTM HDAC9 MFAP3L LGI3 SCG2 CDC42SE1 CMTM4 PTPRO ACP2 LONRF2 GPR27 CTNNA3 DLGAP1 PCDHA6 DCAF8L2 TAGAP NRK CACNB4 LYPLA1P3 ACTR3P2 AC009237.17 AC009238.7 ATP6V0A1
SORT1 DUSP26 ARNT2 ABCA11P SLAMF8 SERTAD4 RPL35AP19 FZD6 OSTC SULT4A1 RPS4XP15 CTD-2583A14.1 CLDN16 NUAK1 LRRC4B NCDN VN1R93P VIPR1 CNTNAP3P2 ZNF860 TUFT1 PCDHA13 RPL23AP83 ADAMTS14 ITM2B
PXDC1 CCDC87 NLK TAX1BP1 RP11-690I21.1 ANKRD42 PCDH7 DCTN5 H2AC9P HACD2 TMEM41A GPR155 DNAJB9 GADD45A EPHA2 SLC22A14 MOAP1 ARSK HAPLN1 MFSD11 CHPF2 RP11-532L16.1 CYLD MGAM PRAG1
EVI5 NAP1L2 DCBLD1 LMCD1 CELSR3 MRS2 RP11-261B23.1 PGM2L1 STOX2 CMTM3 AC012671.2 AP000889.2 HIGD1AP5 RP11-20D14.4 RP11-220H4.6 RP11-344N17.2 RP11-3L10.2 RP11-65B23.3 RP11-758M4.3 BTRC CTD-2206G10.2 OR7E99P TERF2IP FILIP1L COL6A6
CDK6 ATG4A MTCO3P12 FAM219B ARV1 NAT1 DCHS2 SLC45A2 PLA2G15 SLC7A14 CRIPTOP2 TAS2R10 INPP5F ITPRID2 VN1R1 AC079767.3 PLA2G12A CAVIN4 ARID4A RP11-578C11.2 ANKRD46 ALS2CL WDR44 TFEC TRIM62
SCN9A IZUMO4 STX12 RP11-710M11.1 ATP13A2 RP11-407A16.1 ANKRD34B RP1-90J20.10 RP11-344N17.11 RP11-781M16.1 RP11-815D16.1 TSPY12P TARDBPP1 SHISA3 EVI5L JKAMP TANC1 GDF6 RMDN3 CDHR1 RP11-339B21.8 RP11-288C17.1 H3C6 CAMK2B CXCL9
